GO term: circadian regulation of gene expression
Species: Arabidopsis thaliana
Database: Gene Ontology annotations
Description: Any process that modulates the frequency, rate or extent of gene expression such that an expression pattern recurs with a regularity of approximately 24 hours.
Identifier: GO:0032922
Parent terms: is a circadian rhythm; is a regulation of gene expression
Aspect: biological process
Evidence codes: IBA biological aspect of ancestor; IDA direct assay; IEP expression pattern; IMP mutant phenotype

Genes annotated directly (11):
- EMB3142 (nuclear pore complex protein (DUF3414)): acts upstream of or within, IMP PMID:32220315
- AT5G64170 (dentin sialophosphoprotein-like protein): acts upstream of or within, IDA PMID:25012192 | involved in, IBA
- LCL1 (LHY/CCA1-like 1): involved in, IMP PMID:38481435
- SFR6 (sensitive to freezing 6): acts upstream of or within, IMP PMID:18614706
- VEL1 (vernalization5/VIN3-like protein): involved in, IEP PMID:20837520
- AT3G54500 (agglutinin-like protein): acts upstream of or within, IDA PMID:25012192 | involved in, IBA
- FER (Malectin/receptor-like protein kinase family protein): acts upstream of or within, IEP PMID:31948398
- RVE8 (Homeodomain-like superfamily protein): acts upstream of or within, IMP PMID:21205033 | involved in, IMP PMID:38481435
- COL4 (zinc finger CONSTANS-like protein): acts upstream of or within, IEP PMID:31191575 | involved in, IBA
- LIP1: acts upstream of or within, IMP PMID:17683937
- AT5G52660 (Homeodomain-like superfamily protein): involved in, IMP PMID:38481435

Genes annotated directly: involved in, IBA (5):
- AT3G12320 (uncharacterized protein)
- AT5G06980 (uncharacterized protein)
- CRY1 (cryptochrome 1)
- CRY2 (cryptochrome 2)
- UVR3 (DNA photolyase family protein)
